microRNA set: GO0008504 monoamine transmembrane transporter activity
Species: Mus musculus
Database: miEAA, miRWalk GO mature

microRNAs (1):
mmu-miR-16-5p
